Organism: Mus musculus
Source: miEAA, miRTarBase mature

microRNAs (3):
mmu-miR-450b-5p, mmu-miR-590-3p, mmu-miR-684

microRNA set: Pax9
